Organism: Homo sapiens
Source: Enrichr library Rummagene signatures
Set type: gene sets mined from supplementary tables of open-access papers
Resource: https://rummagene.com/

Labelled up (42):
ABLIM3, ALKBH8, ALPK2, ARHGAP31, BHLHE40, CAMK1D, CDON, CHRNA9, DCBLD1, DCLK1, EFR3B, FOXS1, FURIN, GADD45B, ID1, IGF1R, IL11, JAG1, KLF10, LEF1, LIF, LMCD1, MSC, NAV1, NOX4,
NT5DC2, ODAPH, PBX3, PCDHGC5, PLAU, PMEPA1, PXK, RFLNB, SERPINE1, SKIL, SMAD7, SRPX, TAGLN, TBX3, TGFB1, TNFAIP6, VDR

Gene set: PMC9067149-MOL2-16-1891-s001.xlsx-Overlap U3034-31 T UP-Unnamed 0
Study: PMC9067149
